Disease: infantile myofibromatosis 2
Species: Rattus norvegicus
Database: Alliance of Genome Resources disease annotations
Description: An infantile myofibromatosis that has material basis in heterozygous mutation in the NOTCH3 gene on chromosome 19p13.
Identifier: DOID:0070667
Synonyms: IMF2
Parent terms: is a autosomal dominant disease; is a infantile myofibromatosis
Evidence codes: IEA electronic annotation

Associated genes (1):
- Notch3 (notch receptor 3): implicated via orthology, IEA based on NOTCH3 (Hsa)
